Gene list: canonical Wnt signaling pathway (GO:0060070)
Species: Caenorhabditis elegans
Database: WormEnrichr library GO Biological Process GeneRIF
Set type: genes linked to the term through PubMed papers that mention both

Genes (10):
cam-1, egl-20, kin-19, lin-2, lin-39, mab-5, mig-13, pak-1, pop-1, sys-1
